RCE1
Homo sapiens, miEAA, miRTarBase mature

microRNAs (24):
hsa-miR-4665-5p, hsa-miR-6795-5p, hsa-miR-7110-5p, hsa-miR-328-5p, hsa-miR-4447, hsa-miR-6803-5p, hsa-miR-484, hsa-miR-24-3p, hsa-miR-6752-5p, hsa-miR-6840-3p, hsa-miR-6756-5p, hsa-miR-1275, hsa-miR-6885-5p, hsa-miR-7109-5p, hsa-miR-608, hsa-miR-548as-3p, hsa-miR-6751-5p, hsa-miR-6887-5p, hsa-miR-4472, hsa-miR-6766-5p, hsa-miR-4651, hsa-miR-423-5p, hsa-miR-4259, hsa-miR-6842-5p
